microRNA set: B-cell chronic lymphocytic leukemia
Species: Homo sapiens
Database: miEAA, MNDR precursor

microRNAs (2):
- hsa-mir-188
- hsa-mir-24-1
